# 18356575-Table1a

Organism: Homo sapiens
Source: Harmonizome dataset GeneSigDB Published Gene Signatures
Set type: PubMedID
Association: gene-PubMedID associations by PubMedID of publication reporting gene signature
Measurement: association by data aggregation

Genes (20):
GJA1, DTX2, ALDH2, BMP2, CDC42, GJB2, CCND2, PPARD, MYC, FGF2, CXCL12, KAT8, IGF1, HDAC2, NOTCH2, ALDH1A1, FRAT1, DVL1, JAG1, FZD1

Study: PMID:18356575
Link: http://genesigdb.org/genesigdb/signaturedetail.jsp?signatureId=18356575-Table1a
